Organism: Caenorhabditis elegans
Source: Alliance of Genome Resources curated wild-type expression

Genes expressed here (46):
- acr-16 (Acetylcholine receptor subunit alpha-type acr-16): (Nematoda Life Stage, in situ reporter) PMID:17081982
- aptf-1 (Transcription factor aptf-1): (Nematoda Life Stage, in situ reporter) PMID:24184105
- ceh-100 (Homeobox domain-containing protein): (L4 larva Ce, expression assay) PMID:32814896
- ceh-21 (Homeobox protein ceh-21): (L4 larva Ce, in situ reporter) PMID:32814896
- ceh-30 (Homeobox protein ceh-30): (L4 larva Ce, in situ reporter) PMID:32814896
- ceh-32 (Homeobox protein ceh-32): (L4 larva Ce, expression assay) PMID:32814896
- ceh-38 (Homeobox protein ceh-38;One cut domain family member): (L4 larva Ce, in situ reporter) PMID:32814896
- ceh-39 (Homeobox protein ceh-39): (L4 larva Ce, in situ reporter) PMID:32814896
- ceh-41 (Homeobox domain-containing protein): (L4 larva Ce, in situ reporter) PMID:32814896
- ceh-44 (Homeobox protein cut-like ceh-44): (L4 larva Ce, expression assay) PMID:32814896
- ceh-48 (One cut domain family member): (L4 larva Ce, in situ reporter) PMID:32814896
- ceh-58 (Homeobox domain-containing protein): (L4 larva Ce, expression assay) PMID:32814896
- ceh-74 (Homeobox domain-containing protein): (L4 larva Ce, in situ reporter) PMID:32814896
- ceh-82 (Homeobox domain-containing protein): (L4 larva Ce, in situ reporter) PMID:32814896
- ceh-88 (Homeobox domain-containing protein): (L4 larva Ce, in situ reporter) PMID:32814896
- ceh-89 (Homeodomain-only protein): (L4 larva Ce, expression assay) PMID:32814896
- cho-1 (High-affinity choline transporter 1): (Nematoda Life Stage, in situ reporter) PMID:26705699; (Nematoda Life Stage, in situ reporter) PMID:33378642
- coel-1 (Tubulin-specific chaperone cofactor E-like protein): (Nematoda Life Stage, in situ reporter) PMID:24098140
- dop-2 (Dopamine receptor 2): (Nematoda Life Stage, in situ reporter) PMID:33378642
- dop-5 (G-protein coupled receptors family 1 profile domain-containing protein): (Nematoda Life Stage, in situ reporter) PMID:27984591
- dop-6 (G-protein coupled receptors family 1 profile domain-containing protein): (Nematoda Life Stage, in situ reporter) PMID:33378642; (Nematoda Life Stage, in situ reporter) PMID:27984591
- egl-4 (cGMP-dependent protein kinase;cGMP-dependent protein kinase egl-4): (Nematoda Life Stage, in situ reporter) PMID:12571101
- flp-20 (FMRF-Like Peptide): (Nematoda Life Stage, in situ reporter) PMID:15236235
- glr-1 (Glutamate receptor 1): (Nematoda Life Stage, in situ reporter) PMID:33378642
- glr-4 (GLutamate Receptor family (AMPA)): (Nematoda Life Stage, in situ reporter) PMID:33378642; (Nematoda Life Stage, in situ reporter) PMID:11222641
- gpc-1 (Guanine nucleotide-binding protein subunit gamma): (Nematoda Life Stage, in situ reporter) PMID:33378642
- lgc-56 (Ligand-Gated ion Channel;Ligand-gated ion channel 50): (Nematoda Life Stage, in situ reporter) PMID:33378642
- mgl-3 (G-protein coupled receptors family 3 profile domain-containing protein): (Nematoda Life Stage, in situ reporter) PMID:18680713
- nsy-7 (Transcription factor nsy-7): (L4 larva Ce, in situ reporter) PMID:32814896
- oig-1 (Immunoglobulin domain-containing protein oig-1): (Nematoda Life Stage, in situ reporter) PMID:33378642
- rig-6 (Contactin rig-6): (Nematoda Life Stage, in situ reporter) PMID:19341471
- ser-2 (G-protein coupled receptors family 1 profile domain-containing protein;Tyramine receptor Ser-2): (Nematoda Life Stage, in situ reporter) PMID:33378642
- ser-4 (G-protein coupled receptors family 1 profile domain-containing protein): (Nematoda Life Stage, in situ reporter) PMID:35254908; (Nematoda Life Stage, in situ reporter) PMID:14568548
- snf-11 (Transporter): (Nematoda Life Stage, in situ reporter) PMID:27740909
- sto-3 (Stomatin-3): (Nematoda Life Stage, in situ reporter) PMID:26949257
- tax-6 (Serine/threonine-protein phosphatase 2B catalytic subunit): (Nematoda Life Stage, in situ reporter) PMID:11879652
- ttx-1 (Homeobox protein ttx-1): (L4 larva Ce, expression assay) PMID:32814896
- unc-17 (Vesicular acetylcholine transporter unc-17): (Nematoda Life Stage, in situ reporter) PMID:26705699
- unc-25 (Glutamate decarboxylase;Glutamate decarboxylase 1): (Nematoda Life Stage, expression assay) PMID:27740909
- unc-29 (Acetylcholine receptor subunit beta-type unc-29): (Nematoda Life Stage, in situ reporter) PMID:23577128
- unc-46 (Lysosome-associated membrane glycoprotein 5): (Nematoda Life Stage, in situ reporter) PMID:33378642; (Nematoda Life Stage, in situ reporter) PMID:27740909
- unc-47 (Vesicular GABA transporter): (Nematoda Life Stage, in situ reporter) PMID:27740909
- unc-8 (Degenerin unc-8): (Nematoda Life Stage, in situ reporter) PMID:33378642
- unc-9 (Innexin;Innexin unc-9): (Nematoda Life Stage, in situ reporter) PMID:19621339
- zag-1 (Zinc finger E-box-binding homeobox protein zag-1): (Nematoda Life Stage, in situ reporter) PMID:30291162; (L4 larva Ce, in situ reporter) PMID:32814896
- zig-5 (Zwei Ig domain protein zig-5): (Nematoda Life Stage, in situ reporter) PMID:11809975

Structure: RIBR
Ring interneuron
Identifier: WBbt:0003942
Parent terms: is a lateral ganglion right neuron; is a RIB; is a head neuron
